# ZNF320 (zinc finger protein 320)

Organism: Homo sapiens
Source: ChEA3, Enrichr query co-occurrence library
Content: the 300 genes that most often appear with the factor in gene lists submitted for enrichment analysis

Co-occurring genes (299):
EGR1, ZNF83, NCOA3, ZNF160, ZNF468, ZNF91, ZNF28, PDPK1, ZNF43, ZNF600, PXDN, ZNF493, ZNF611, ZNF528, ZNF93, ZNF585B, ZNF260, ZNF566, ZNF681, ZNF253, HOOK2, ZNF701, ZNF329, AURKB, ZNF529,
FEM1C, PKN1, GNPDA1, ZNF708, ZNF347, ZNF606, LRIG1, CTDSP2, POLR1G, ZNF816, ZNF439, ZNF737, ZFP14, ZNF100, ZNF506, ZNF680, ZNF682, TRAF3, PTP4A3, ZNF626, ZNF117, DDOST, ZNF573, HOOK1, SMIM29,
ZNF780B, ZNF417, ZNF813, ZNF567, ZFP30, ZNF607, ZNF772, ZNF85, ZNF264, LCOR, ZNF431, DPYSL2, ZNF429, ZNF587, ZNF254, ZNF765, SGK1, TMT1A, ZNF107, ZNF738, ZNF486, HHAT, THBS1, TXNIP, ZNF420,
ZNF234, ZNF845, PCMTD1, SOX4, ZNF808, ZNF776, ZNF480, AHR, ZNF615, CYFIP2, ZNF415, SERPINB8, ZNF568, POLR1B, KLHL24, ADD3, PBX1, ZFP28, ZNF461, ITM2C, PIGU, ZNF440, TP53INP1, ZNF302, ZFP90,
ZNF880, HNRNPU, MELTF, ZNF616, GDF15, CHD6, SLFN5, ZNF594, ZNF525, ZNF577, SLC40A1, ZNF585A, NREP, ZNF136, VSIG2, ZNF226, ZNF551, ZNF266, ZNF430, CTSB, BHLHE40, ZNF14, ZNF140, ARHGAP42, ZNF793,
ZNF404, PRKCSH, ANK3, ZNF382, ZNF562, NFIB, ZNF700, PLPPR3, FZD9, CADPS2, ZNF675, ZKSCAN1, ABCB1, RNF213, ZNF773, ZNF614, DPP4, KLF12, HOOK3, PCDHB16, SATB1, HMGCS1, ZNF45, ZNF665, ZNF649,
ZNF470, ZFP82, TMPO, NDRG1, PRICKLE1, IFIT1, IFIT3, ZNF678, ZNF223, ZNF273, MRTFA, JUN, EVI5, SORL1, ZNF571, SAMD9, FGFR1, ZNF331, ZNF138, PAQR8, COLEC11, ZSCAN18, ZNF669, ZNF227, IL6R,
ZNF141, RGS2, INSIG1, MLF2, NAV2, FOS, H2AC6, ZNF432, ZNF283, ZNF549, CCND1, POPDC1, PGF, ZNF544, ZNF345, ZNF850, NRIP1, BRWD1, PMAIP1, ZNF84, ZNF605, ZNF224, ZNF790, ZNF550, RALGPS2,
PLCB1, IGF1R, TIPE1, NEDD4L, PCMTD2, SGK3, CHD9, DDIT4, PMEPA1, ZMAT3, GDPD1, MBTD1, KLF6, VEGFA, SLC26A2, NBPF1, ZNF559, VAV3, TNFSF10, NFE2L3, CPM, ALDOC, ALDH5A1, DPYSL3, ZNF300,
IFI44L, ZNF610, SOAT1, FLNB, FOXN3, CCN2, DHRS3, LDLR, ENC1, ST3GAL1, ABAT, TCF7L2, TLE4, ZNF33A, ZNF419, ZNF841, TNS1, EPHA4, PAG1, ZNF292, XRCC2, MSMO1, PRR11, CELSR1, DUSP12,
ZNF69, CPA4, ARRDC4, AXL, EFNB2, JMJD1C, ARID5B, FADS1, ZNF875, ZNF761, CDKN1A, AHNAK, COL5A1, GBP3, NFIA, NIPAL3, ID3, PPM1K, DLEC1, ATM, BCLAF1, SMAD5, SETBP1, PRXL2A, ZNF613,
BCL2, MGAT4A, TRMT13, KIF1B, HMGB1, PODXL, QPRT, MKNK2, LUC7L3, ARRDC3, TRPS1, GOLGA8A, ZNF184, ZNF608, ZNF621, DDR2, GINS1, LIMCH1, JUP, SACS, ZNF557, ZNF426, ZNF552, GK5
